L-threonine transmembrane transporter activity
Bos taurus, Gene Ontology annotations

Enables the transfer of L-threonine from one side of a membrane to the other. L-threonine is (2R*,3S*)-2-amino-3-hydroxybutanoic acid.

Identifier: GO:0015195
Parent terms: is a neutral L-amino acid transmembrane transporter activity; is a L-amino acid transmembrane transporter activity
Aspect: molecular function
Evidence codes: IBA biological aspect of ancestor

Genes annotated directly (1):
- SLC1A4 (solute carrier family 1 member 4): enables, IBA
